Organism: Homo sapiens
Source: DGIdb

Targets (6):
- PTK2B (protein tyrosine kinase 2 beta): TTD
- TYK2 (tyrosine kinase 2): inhibitor; ChEMBL, GuideToPharmacology
- CYP2D6 (cytochrome P450 family 2 subfamily D member 6 (gene/pseudogene)): FDA, PharmGKB
- JAK2 (Janus kinase 2): inhibitor; ChEMBL, GuideToPharmacology
- JAK3 (Janus kinase 3): inhibitor; ChEMBL, GuideToPharmacology, JAX-CKB
- JAK1 (Janus kinase 1): inhibitor; ChEMBL, GuideToPharmacology, JAX-CKB

Compound: UPADACITINIB
